PMC10298087-ijms-24-09830.pdf-0-ZNF33A ZNF33A
Homo sapiens, Enrichr library Rummagene transcription factors

Study: PMC10298087
Set type: gene sets mined from supplementary tables of open-access papers
Resource: https://rummagene.com/

Genes (14):
- ZNF208 (zinc finger protein 208)
- ZNF558 (zinc finger protein 558)
- ZNF91 (zinc finger protein 91)
- ZNF267 (zinc finger protein 267)
- ZNF99 (zinc finger protein 99)
- ZNF729 (zinc finger protein 729)
- ZNF880 (zinc finger protein 880)
- ZNF764 (zinc finger protein 764)
- ZNF878 (zinc finger protein 878)
- ZNF324B (zinc finger protein 324B)
- ZNF566 (zinc finger protein 566)
- ZNF324 (zinc finger protein 324)
- ZNF107 (zinc finger protein 107)
- ZNF557 (zinc finger protein 557)
